PS(18:2(9Z,12Z)/18:3(9Z,12Z,15Z))
Homo sapiens, Harmonizome dataset HMDB Metabolites of Enzymes

Link: http://www.hmdb.ca/metabolites/HMDB12403
Set type: metabolite
Association: protein-metabolite associations by manual literature curation
Measurement: association by literature curation

Genes (39):
ANXA9, ATP8A1, ATRX, CAVIN2, CAVIN3, CPNE1, CPNE6, CXCL16, DGKA, DGKB, DGKD, DGKG, FNBP1, FNBP1L, INPPL1, JMJD6, MFGE8, MOGAT2, PIK3C2A, PISD, PLA1A, PLA2G10, PLCD3, PLSCR1, PLSCR2,
PLSCR3, PLSCR4, PLSCR5, PRKCA, PTDSS1, PTDSS2, SCARB1, SCIN, SERINC1, SERINC4, SERINC5, SMPD3, SMPD4, TRIP10
